congenital nonspherocytic hemolytic anemia 6
Rattus norvegicus, Rat Genome Database disease ontology annotations

A congenital nonspherocytic hemolytic anemia a mild form of glutathione synthetase deficiency characterized by hemolytic anemia and deficiency in GSH that is limited to the red blood cells, with nucleated cells able to maintain normal or near normal expression levels that has material basis in homozygous or compound heterozygous mutation in GSS on chromosome 20q11.22.

Identifier: DOID:0112252
Synonyms: CNSHA6; glutathione synthetase deficiency of erythrocytes; glutathione synthetase deficiency without 5-oxoprolinuria; GSSDE; hemolytic anemia due to glutathione synthetase deficiency; hemolytic anemia due to glutathione synthetase deficiency of erythrocytes
Parent terms: is a autosomal recessive disease; is a glutathione synthetase deficiency; is a congenital nonspherocytic hemolytic anemia
Evidence codes: ISO sequence orthology

Genes annotated directly (1):
- Gss (glutathione synthetase): ISO from OMIM; ISO from ClinVar PMID:11167850
